# GO0031529 ruffle organization

Organism: Homo sapiens
Source: miEAA, miRWalk GO mature

microRNAs (43):
hsa-miR-26b-5p, hsa-miR-130b-3p, hsa-miR-590-3p, hsa-miR-484, hsa-miR-128-3p, hsa-miR-27a-3p, hsa-miR-335-5p, hsa-miR-16-5p, hsa-miR-133a-3p, hsa-miR-1-3p, hsa-miR-769-5p, hsa-miR-142-3p, hsa-miR-33a-5p, hsa-miR-149-5p, hsa-miR-10a-5p, hsa-miR-144-3p, hsa-miR-124-3p, hsa-let-7b-5p, hsa-miR-185-5p, hsa-miR-155-5p, hsa-miR-93-5p, hsa-miR-181a-5p, hsa-miR-181b-5p, hsa-miR-30a-5p, hsa-miR-99a-5p,
hsa-miR-100-5p, hsa-miR-652-3p, hsa-miR-186-5p, hsa-miR-194-5p, hsa-miR-101-3p, hsa-miR-30c-5p, hsa-miR-122-5p, hsa-miR-744-5p, hsa-miR-877-3p, hsa-miR-34a-5p, hsa-miR-99b-5p, hsa-miR-193b-3p, hsa-miR-103a-3p, hsa-miR-339-5p, hsa-miR-365a-3p, hsa-miR-132-3p, hsa-miR-21-5p, hsa-miR-32-5p
